# phosphoprotein phosphatase activity

Organism: Mus musculus
Source: miEAA, miRPathDB GO Molecular function mature

microRNAs (2):
mmu-miR-291a-5p, mmu-miR-291b-5p
